Ovis aries: curated Gene Ontology annotations (part 1 of 7)
Source: UniProt-GOA
Evidence codes: EXP inferred from experiment; IDA direct assay; IEP expression pattern; IMP mutant phenotype; IPI physical interaction; ISA sequence alignment; ISS sequence or structural similarity; NAS non-traceable author statement; ND no data; TAS traceable author statement

CCR4-NOT complex (cellular component, GO:0030014)
- ZFP36 (mRNA decay activator protein ZFP36): colocalizes with, ISS

FAR/SIP/STRIPAK complex (cellular component, GO:0090443)
- CTTNBP2 (Cortactin-binding protein 2): part of, ISS

Fc-gamma receptor III complex (cellular component, GO:0033001)
- CD247 (T-cell surface glycoprotein CD3 zeta chain): part of, ISS

GAIT complex (cellular component, GO:0097452)
- GAPDH (Glyceraldehyde-3-phosphate dehydrogenase): part of, ISS

Golgi apparatus (cellular component, GO:0005794)
- ARL1 (ADP-ribosylation factor-like protein 1): located in, ISS
- CRHBP (Corticotropin-releasing hormone-binding protein): NOT located in, ISS
- PTGDS (Prostaglandin-H2 D-isomerase): located in, ISS
- PRNP (Major prion protein): located in, ISS
- TLR2 (Toll-like receptor 2): located in, ISS

Golgi membrane (cellular component, GO:0000139)
- MAPKAP1 (Target of rapamycin complex 2 subunit MAPKAP1): located in, ISS

Golgi-associated vesicle (cellular component, GO:0005798)
- APP (Amyloid-beta precursor protein): located in, ISS

P-body (cellular component, GO:0000932)
- ZFP36: located in, ISS

SCF ubiquitin ligase complex (cellular component, GO:0019005)
- Fbxl21 (F-box/LRR-repeat protein 21): part of, ISS

T cell receptor complex (cellular component, GO:0042101)
- CD247: part of, ISA PMID:9469409

T-tubule (cellular component, GO:0030315)
- CAPN3 (Calpain-3): located in, ISS
- B5AFM5 (Calpain-3): located in, ISS
- FXYD1 (Phospholemman): located in, ISS

TORC2 complex (cellular component, GO:0031932)
- MAPKAP1: part of, ISS

Z disc (cellular component, GO:0030018)
- CAPN3: located in, ISS
- B5AFM5: located in, ISS

acrosomal vesicle (cellular component, GO:0001669)
- PRKACA (cAMP-dependent protein kinase catalytic subunit alpha): located in, ISS

actin cytoskeleton (cellular component, GO:0015629)
- ACTB (Actin, cytoplasmic 1): located in, ISS

activin A complex (cellular component, GO:0043509)
- INHBA (Inhibin beta A chain): part of, ISS

alpha-beta T cell receptor complex (cellular component, GO:0042105)
- CD247: part of, ISA PMID:9469409

alphav-beta3 integrin-IGF-1-IGF1R complex (cellular component, GO:0035867)
- IGF1 (Insulin-like growth factor 1): part of, ISS

anchoring junction (cellular component, GO:0070161)
- MIP (Lens fiber major intrinsic protein): located in, EXP PMID:15351655; located in, EXP PMID:23893133; located in, EXP PMID:15141214
- CXCR4 (C-X-C chemokine receptor type 4): located in, ISS

ankyrin-1 complex (cellular component, GO:0170014)
- AQP1 (Aquaporin-1): part of, ISS

apical part of cell (cellular component, GO:0045177)
- DPEP1 (Dipeptidase 1): located in, ISS

apical plasma membrane (cellular component, GO:0016324)
- SLC34A1 (Sodium-dependent phosphate transport protein 2A): located in, ISS
- AQP2 (Aquaporin-2): located in, ISS
- CFTR (Cystic fibrosis transmembrane conductance regulator): located in, ISS
- AQP5 (Aquaporin-5): located in, ISS
- CTSL (Procathepsin L): located in, ISS
- SCNN1B (Epithelial sodium channel subunit beta): located in, ISS
- HYAL2 (Hyaluronidase-2): located in, ISS
- DPEP1: located in, ISS
- AQP1: located in, IDA PMID:16133142
- SLC26A2 (Sulfate transporter): located in, ISS
- SLC2A5 (Solute carrier family 2, facilitated glucose transporter member 5): located in, ISS
- SLC5A1 (Sodium/glucose cotransporter 1): located in, ISS
- LCT (Lactase/phlorizin hydrolase): located in, ISS
- ATP1B1 (Sodium/potassium-transporting ATPase subunit beta-1): located in, ISS
- CIB1 (Calcium and integrin-binding protein 1): located in, ISS
- CTSB (Cathepsin B): located in, ISS
- FXYD1: located in, ISS

autolysosome (cellular component, GO:0044754)
- FTL (Ferritin light chain): located in, ISS

axon (cellular component, GO:0030424)
- ALDH1A1 (Aldehyde dehydrogenase 1A1): located in, ISS
- GHRL (Appetite-regulating hormone): located in, ISS
- VIM (Vimentin): located in, ISS

axon terminus (cellular component, GO:0043679)
- CRHBP: located in, ISS

basal plasma membrane (cellular component, GO:0009925)
- AQP1: located in, ISS

basolateral plasma membrane (cellular component, GO:0016323)
- SLC17A5 (Sialin): located in, ISS
- AQP2: located in, ISS
- TSHR (Thyrotropin receptor): located in, ISS
- SLC14A1 (Urea transporter 1): located in, ISS
- AQP1: located in, IDA PMID:16133142
- PDGFB (Platelet-derived growth factor subunit B): located in, ISS
- CD1D (Antigen-presenting glycoprotein CD1d): located in, ISS
- ATP1A1 (Sodium/potassium-transporting ATPase subunit alpha-1): located in, ISS

blood microparticle (cellular component, GO:0072562)
- TGFB1 (Transforming growth factor beta-1 proprotein): located in, ISS

brush border (cellular component, GO:0005903)
- AQP1: located in, IDA PMID:16133142

brush border membrane (cellular component, GO:0031526)
- AQP1: located in, ISS

caveola (cellular component, GO:0005901)
- CAV2 (Caveolin-2): located in, ISS PMID:15703204
- CAV1 (Caveolin-1): located in, ISS
- FXYD1: located in, ISS

cell body (cellular component, GO:0044297)
- ACTG2 (Uncharacterized protein): located in, ISS (part of mesenchymal stem cell)

cell surface (cellular component, GO:0009986)
- FGF-10 (Fibroblast growth factor): located in, ISS; is active in, ISS
- TGFB1: located in, ISS
- LPAR1 (Lysophosphatidic acid receptor 1): located in, ISS
- PDGFB: located in, ISS
- APP: located in, ISS
- ITGB1 (Integrin beta-1): located in, ISS

cellular_component (cellular component, GO:0005575)
- P83203 (Pregnancy-associated glycoprotein 57): is active in, ND
- P83494 (Pregnancy-associated glycoprotein 61b): is active in, ND
- P83444 (Pregnancy-associated glycoprotein 59): is active in, ND
- P83499 (Pregnancy-associated glycoprotein 59g): is active in, ND
- P83500 (Pregnancy-associated glycoprotein 55h): is active in, ND
- P83493 (Pregnancy-associated glycoprotein 6): is active in, ND
- Q28755 (Pregnancy-associated glycoprotein 1): is active in, ND
- P83495 (Pregnancy-associated glycoprotein 4): is active in, ND
- P83202 (Pregnancy-associated glycoprotein 55): is active in, ND
- P83497 (Pregnancy-associated glycoprotein 66e): is active in, ND

centriolar satellite (cellular component, GO:0034451)
- pax2 (Paired box 2): located in, ISS

centrosome (cellular component, GO:0005813)
- TP53 (Cellular tumor antigen p53): located in, ISS

chromaffin granule (cellular component, GO:0042583)
- CTSL: located in, ISS

chromaffin granule membrane (cellular component, GO:0042584)
- CYB561 (Transmembrane ascorbate-dependent reductase CYB561): located in, ISS

chromosome (cellular component, GO:0005694)
- MYC (Myc proto-oncogene protein): located in, ISS
- TNP1 (Spermatid nuclear transition protein 1): located in, ISS
- NR3C1 (Glucocorticoid receptor): located in, ISS

ciliary basal body (cellular component, GO:0036064)
- CSNK1A1 (Casein kinase I isoform alpha): located in, ISS

cleavage furrow (cellular component, GO:0032154)
- MYLK (Myosin light chain kinase, smooth muscle): located in, ISS

collagen type I trimer (cellular component, GO:0005584)
- COL1A1 (VWFC domain-containing protein): part of, NAS PMID:29853175

connexin complex (cellular component, GO:0005922)
- GJB2 (Gap junction beta-2 protein): part of, ISS
- GJA8 (Gap junction alpha-8 protein): part of, IDA PMID:30542154
- GJA3 (Gap junction alpha-3 protein): part of, IDA PMID:30542154

cortical actin cytoskeleton (cellular component, GO:0030864)
- SLC2A1 (Solute carrier family 2, facilitated glucose transporter member 1): located in, ISS

cuticular plate (cellular component, GO:0032437)
- CIB2 (Calcium and integrin-binding family member 2): located in, ISS

cytoplasm (cellular component, GO:0005737)
- TES (Testin): located in, ISS
- MT2A (Metallothionein-2): located in, ISS
- B8QHP7 (Early growth response protein): located in, ISS
- MT1B (Metallothionein-1B): located in, ISS
- SFN (14-3-3 protein sigma): located in, ISS
- CRYAA (Alpha-crystallin A chain): located in, ISS
- TP53: located in, ISS
- CIB2: located in, ISS
- SHMT1 (Serine hydroxymethyltransferase, cytosolic): located in, ISS
- UBA52 (Ubiquitin-ribosomal protein eL40 fusion protein): located in, ISS
- ARL1: located in, ISS
- THRA (Thyroid hormone receptor alpha): located in, ISS
- PTGS1 (Prostaglandin G/H synthase 1): located in, ISS
- YWHAZ (14-3-3 protein zeta/delta): located in, ISS
- MIF (Macrophage migration inhibitory factor): located in, ISS
- KRT25 (Keratin, type I cytoskeletal 25): located in, ISS
- AANAT (Serotonin N-acetyltransferase): located in, ISS
- CHI3L1 (Chitinase-3-like protein 1): located in, ISS
- SOX2 (Transcription factor SOX-2): located in, ISS
- NUDT16 (U8 snoRNA-decapping enzyme): located in, ISS
- MYC: located in, ISS
- PRKACA: located in, ISS
- TGFB1: located in, ISS
- CAPN3: located in, ISS
- MT1A (Metallothionein-1A): located in, ISS
- CSNK1A1: located in, ISS
- NR1D1 (Nuclear receptor subfamily 1 group D member 1): located in, ISS
- KITLG (Kit ligand): located in, ISS
- SRY (Sex-determining region Y protein): located in, ISS
- Q9MYX6 (DNA binding protein pur-alpha): located in, ISS
- BCAT1 (Branched-chain-amino-acid aminotransferase, cytosolic): located in, ISS; is active in, ISS
- ANXA2 (Annexin A2): located in, ISS
- BHLHE40 (Class E basic helix-loop-helix protein 40): located in, ISS
- CRYAB (Alpha-crystallin B chain): located in, ISS
- SOD1 (Superoxide dismutase [Cu-Zn]): located in, ISS
- FTL: located in, ISS
- RPL10 (Large ribosomal subunit protein uL16): located in, ISS
- RPS26 (Small ribosomal subunit protein eS26): located in, ISS
- MYLK: located in, ISS
- CYP1A1 (Cytochrome P450 1A1): located in, ISS
- ACTG2: located in, ISS (part of mesenchymal stem cell)
- CA2 (Carbonic anhydrase 2): located in, ISS
- Plin5 (Perilipin-5): located in, ISS
- MT1C (Metallothionein-1C): located in, ISS
- AQP1: located in, ISS
- B2MVY4 (Cyclin-dependent kinase 4): located in, ISS
- YWHAB (14-3-3 protein beta/alpha): located in, ISS
- STAT1 (Signal transducer and activator of transcription): located in, ISS
- CAV1: located in, ISS
- B5AFM5: located in, ISS
- CD247: located in, ISA PMID:9469409
- YWHAE (14-3-3 protein epsilon): located in, ISS
- IL1A (Interleukin-1 alpha): located in, ISS
- PADI3 (Protein-arginine deiminase type-3): located in, ISS
- FTH1 (Ferritin heavy chain): located in, ISS
- GAPDH: located in, ISS
- NR3C1: located in, ISS
- PDGFB: located in, ISS
- LGALS1 (Galectin-1): located in, ISS
- APP: located in, ISS
- CLU (Clusterin): located in, ISS
- PTHLH (Parathyroid hormone-related protein): located in, ISS
- MX1 (Interferon-induced GTP-binding protein Mx1): located in, ISS
- VIM: located in, ISS
- MYD88 (Myeloid differentiation primary response protein MyD88): located in, ISS
- RPS25 (Small ribosomal subunit protein eS25): located in, ISS
- STAT5A (Signal transducer and activator of transcription 5A): located in, ISS
- CA1 (Carbonic anhydrase 1): located in, ISS
- CIB1: located in, ISS
- FBP1 (Fructose-1,6-bisphosphatase 1): located in, ISS
- YWHAG (14-3-3 protein gamma): located in, ISS
- RPSA (Small ribosomal subunit protein uS2): located in, ISS
- ZFP36: located in, ISS
- PTGS2 (Prostaglandin G/H synthase 2): located in, ISS

cytoplasmic dynein complex (cellular component, GO:0005868)
- DYNLT3 (Dynein light chain Tctex-type 3): part of, ISS

cytoplasmic side of rough endoplasmic reticulum membrane (cellular component, GO:0098556)
- RPS26: located in, ISS

cytoplasmic stress granule (cellular component, GO:0010494)
- ZFP36: located in, ISS

cytoplasmic vesicle (cellular component, GO:0031410)
- HYAL2: located in, ISS
- MAPKAP1: located in, EXP PMID:15345682
- APP: located in, ISS

cytoplasmic vesicle membrane (cellular component, GO:0030659)
- AQP2: located in, ISS
- AQP5: located in, ISS
- SCNN1B: located in, ISS

cytoskeleton (cellular component, GO:0005856)
- ACTB: located in, ISS

cytosol (cellular component, GO:0005829)
- SFN: is active in, ISS
- SHMT1: located in, ISS
- FABP4 (Cytosolic fatty-acid binding proteins domain-containing protein): located in, ISS
- B0FJL8 (Perilipin): located in, ISS
- ALDH1A1: located in, ISS
- CAPN3: located in, ISS
- HYAL2: located in, ISS
- FGF1 (Fibroblast growth factor 1): located in, ISS
- B5AFM5: located in, ISS
- IL1A: located in, ISS
- GAPDH: located in, ISS
- Fbxl21: located in, ISS
- CLU: located in, ISS
- A0A097JAF9 (Lipid transferase CIDEC): located in, ISS
- ACLY (ATP-citrate synthase): located in, ISS
- ACACA (Acetyl-CoA carboxylase 1): located in, ISS

cytosolic large ribosomal subunit (cellular component, GO:0022625)
- RPL10: part of, ISS

cytosolic small ribosomal subunit (cellular component, GO:0022627)
- RPS26: part of, ISS

dendrite (cellular component, GO:0030425)
- CRHBP: located in, ISS
- NR1D1: located in, ISS

dendritic spine (cellular component, GO:0043197)
- NR1D1: located in, ISS
- CTTNBP2: located in, ISS

dense body (cellular component, GO:0097433)
- ACTB: located in, ISS

dense core granule (cellular component, GO:0031045)
- CRHBP: located in, ISS

early endosome (cellular component, GO:0005769)
- CFTR: located in, ISS
- ADRB1 (Beta-1 adrenergic receptor): located in, ISS
- MAPKAP1: is active in, ISS
- CXCR4: located in, ISS
- APP: located in, ISS; part of, ISS

early endosome membrane (cellular component, GO:0031901)
- CFTR: located in, ISS
- MAPKAP1: located in, ISS

early phagosome (cellular component, GO:0032009)
- TLR9 (Toll-like receptor 9): located in, ISS

endocytic vesicle (cellular component, GO:0030139)
- HYAL2: located in, ISS

endolysosome (cellular component, GO:0036019)
- TLR9: located in, ISS

endoplasmic reticulum (cellular component, GO:0005783)
- AdipoQ (C1q domain-containing protein): located in, ISS
- TP53: located in, ISS
- CHI3L1: located in, ISS
- CRHBP: NOT located in, ISS
- HACD1 (Very-long-chain (3R)-3-hydroxyacyl-CoA dehydratase 1): located in, ISS
- MAPKAP1: is active in, ISS
- AGPAT1 (1-acyl-sn-glycerol-3-phosphate acyltransferase alpha): located in, ISS
- CLN6: located in, ISS
- CLU: located in, ISS
- TLR9: located in, ISS

endoplasmic reticulum lumen (cellular component, GO:0005788)
- CLN6: located in, ISS

endoplasmic reticulum membrane (cellular component, GO:0005789)
- CFTR: located in, ISS
- CYP1A1: located in, ISS
- HACD1: located in, ISS
- MAPKAP1: located in, ISS
- AGPAT1: located in, ISS
- SCD (Acyl-CoA desaturase): located in, ISS
- CYP17A1 (Steroid 17-alpha-hydroxylase/17,20 lyase): located in, ISS
- CD1D: located in, ISS
- TLR9: located in, ISS

endosome (cellular component, GO:0005768)
- ANXA2: located in, ISS
- LPAR1: located in, ISS
- CAV1: located in, ISS
- TLR9: located in, ISS

endosome membrane (cellular component, GO:0010008)
- DIO3 (Thyroxine 5-deiodinase): located in, ISS
- CD1D: located in, ISS

euchromatin (cellular component, GO:0000791)
- PSIP1 (PC4 and SFRS1-interacting protein): located in, ISS

exocytic vesicle (cellular component, GO:0070382)
- IGF1: located in, ISS

exosome (RNase complex) (cellular component, GO:0000178)
- ZFP36: NOT colocalizes with, ISS

external side of plasma membrane (cellular component, GO:0009897)
- PRND (Prion-like protein doppel): located in, ISS

extracellular exosome (cellular component, GO:0070062)
- APOE (Apolipoprotein E): located in, ISS

extracellular matrix (cellular component, GO:0031012)
- APOE: located in, ISS
- TGF-beta 3 (Transforming growth factor beta-3 proprotein): located in, ISS
- TGFB2 (Transforming growth factor beta-2 proprotein): located in, ISS
- TGFB3 (TGF-beta propeptide domain-containing protein): located in, ISS

extracellular region (cellular component, GO:0005576)
- LEP (Leptin): located in, ISS
- IL1B (Interleukin-1 beta): located in, ISS; located in, IDA PMID:16428625
- LPL (Lipoprotein lipase): located in, ISS
- AdipoQ: located in, ISS
- SFN: located in, ISS
- NPVF (Pro-FMRFamide-related neuropeptide VF): located in, ISS
- DCN (Decorin): located in, ISS
- IGFBP-3 (Insulin-like growth factor-binding protein 3): located in, ISS
- PLA2G1B (Phospholipase A2): located in, ISS
- GAS (Gastrin): located in, ISS
- GH (Somatotropin): located in, ISS
- IL3 (Interleukin-3): located in, ISS
- CP (Ceruloplasmin): located in, ISS
- INS (Insulin): located in, IDA PMID:25429233; located in, ISS
- MIF: located in, ISS
- SFTPA1 (Pulmonary surfactant-associated protein A): located in, ISS
- CHI3L1: located in, ISS
- APOE: located in, ISS
- F9 (Coagulation factor IX): located in, ISS
- PRL (Prolactin): located in, ISS
- MSTN (Myostatin): located in, ISS
- FGF-10: located in, ISS
- SCT (Secretin): located in, EXP PMID:2034821; located in, ISS
- CRHBP: located in, ISS
- FSHB (Follitropin subunit beta): located in, ISS
- IFNG (Interferon gamma): located in, ISS; located in, IDA PMID:12133628
- PTGDS: located in, ISS; located in, IDA PMID:10026099
- SPP1 (Osteopontin): located in, ISS
- IL12A (Interleukin-12 subunit alpha): located in, ISS; located in, IDA PMID:19262501; located in, IDA PMID:12133628
- NPPA (Natriuretic peptides A): located in, ISS
- IL12B (Interleukin-12 subunit beta): located in, IDA PMID:19262501; located in, IDA PMID:12133628
- TGFB1: located in, ISS PMID:19734317; located in, ISS
- IL7 (Interleukin-7): located in, ISS
- B7TXY8 (Interleukin-6): located in, IDA PMID:16428625
- INFG (Interferon gamma): located in, IDA PMID:12133628
- IGFBP2 (Insulin-like growth factor-binding protein 2): located in, ISS; located in, IDA (part of choroid plexus epithelial cell) PMID:7513042; located in, IDA (part of articular chondrocyte) PMID:9564845
- DEFB1 (Beta-defensin 1): located in, ISS
- CALCA (Calcitonin gene-related peptide 1): located in, ISS
- SLPI (Antileukoproteinase): located in, EXP PMID:15292488; located in, ISS
- CTSL: located in, ISS
- IL10 (Interleukin-10): located in, ISS; located in, NAS PMID:7622047; located in, IDA (part of Peyer's patch) PMID:19262501
- IGFBP-5 (IGFBP N-terminal domain-containing protein): located in, IDA (part of articular chondrocyte) PMID:9564845
- IGFBP3 (Insulin-like growth factor-binding protein 3): located in, ISS
- INHBA: located in, ISS
- IL6 (Interleukin-6): located in, ISS; located in, IDA PMID:16428625
- A0FJ27 (Somatotropin): located in, ISS
- POMC (Pro-opiomelanocortin): located in, ISS
- CRYAB: located in, ISS
- FGF2 (Fibroblast growth factor 2): located in, ISS
- WNT2 (Protein Wnt-2): located in, ISS
- FGF1: located in, ISS
- CSF2 (Granulocyte-macrophage colony-stimulating factor): located in, ISS
- GCG (Pro-glucagon): located in, ISS
- DNASE1 (Deoxyribonuclease-1): located in, ISS
- IGF2 (Insulin-like growth factor 2): located in, IDA (part of choroid plexus epithelial cell) PMID:7513042; located in, ISS
- NPPB (Natriuretic peptides B): located in, ISS
- DPEP1: located in, ISS
- OXT (Oxytocin-neurophysin 1): located in, ISS
- IL1b (Multifunctional fusion protein): located in, IDA PMID:16428625
- IGF1: located in, ISS
- PPY (Pancreatic polypeptide prohormone): located in, ISS
- GHRL: located in, ISS
- Q71VP3 (Somatotropin): located in, ISS
- IL1A: located in, ISS
- IL5 (Interleukin-5): located in, ISS
- GRP (Gastrin-releasing peptide): located in, ISS
- IAPP (Islet amyloid polypeptide): located in, ISS
- TGFB2: located in, ISS
- LGALS1: located in, ISS
- CGA (Glycoprotein hormones alpha chain): located in, ISS
- GAST (Gastrin): located in, ISS
- CRH (Corticotropin-releasing hormone): located in, EXP PMID:6273874
- APP: located in, ISS
- CLU: located in, ISS
- PTHLH: located in, ISS
- NPY (Pro-neuropeptide Y): located in, ISS
- SPINK1 (Serine protease inhibitor Kazal-type 1): located in, ISS
- CD59 (CD59 glycoprotein): located in, ISS
- B3GS77 (Insulin-like growth factor-binding protein 5): located in, IDA (part of articular chondrocyte) PMID:9564845
- IFN-gamma (Interferon gamma): located in, IDA PMID:12133628
- GNRH1 (Progonadoliberin-1): located in, ISS
- Q4TWG0 (Interferon gamma): located in, IDA PMID:12133628
- G3CI04 (Somatotropin): located in, ISS
- TIMP1 (Metalloproteinase inhibitor 1): located in, ISS
- GH1 (Somatotropin): located in, ISS
- REN (Renin): located in, ISS
- GHR (Growth hormone receptor): located in, ISS
- IL-10 (Interleukin family protein): located in, IDA (part of Peyer's patch) PMID:19262501
- SST (Somatostatin): located in, ISS

extracellular vesicle (cellular component, GO:1903561)
- APOE: located in, ISS

ferritin complex (cellular component, GO:0070288)
- FTL: part of, ISS

filopodium (cellular component, GO:0030175)
- KITLG: located in, ISS
- ACTG2: located in, ISS (part of mesenchymal stem cell)

focal adhesion (cellular component, GO:0005925)
- ITGB6 (Integrin beta-6): located in, ISS
- ACTB: located in, ISS
- ITGB1: located in, ISS

follicle-stimulating hormone complex (cellular component, GO:0016914)
- FSHB: part of, ISS
- CGA: part of, ISS

heterochromatin (cellular component, GO:0000792)
- PSIP1: located in, ISS

high-density lipoprotein particle (cellular component, GO:0034364)
- APOE: part of, ISS

inclusion body (cellular component, GO:0016234)
- MT3 (Metallothionein-3): located in, ISS

inhibin A complex (cellular component, GO:0043512)
- INHBA: part of, ISS

integrin alpha9-beta1 complex (cellular component, GO:0034679)
- ITGB1: part of, ISS

integrin alphav-beta6 complex (cellular component, GO:0034685)
- ITGB6: part of, ISS

intercalated disc (cellular component, GO:0014704)
- FXYD1: located in, ISS

interleukin-12 complex (cellular component, GO:0043514)
- IL12A: part of, IDA PMID:11023671
- IL12B: part of, IDA PMID:11023671

intermediate filament (cellular component, GO:0005882)
- VIM: located in, ISS

intermediate-density lipoprotein particle (cellular component, GO:0034363)
- APOE: part of, ISS

intracellular membrane-bounded organelle (cellular component, GO:0043231)
- CLU: located in, ISS

keratin filament (cellular component, GO:0045095)
- CSNK1A1: colocalizes with, ISS

kinetochore (cellular component, GO:0000776)
- CENPC (Centromere protein C): located in, ISS
- DYNLT3: colocalizes with, ISS

lamellipodium (cellular component, GO:0030027)
- KITLG: located in, ISS
- ACTG2: located in, ISS (part of mesenchymal stem cell)
- CFL1 (Cofilin-1): located in, ISS

late endosome (cellular component, GO:0005770)
- MAPKAP1: is active in, ISS
- CXCR4: located in, ISS
- IFNAR1 (Interferon alpha/beta receptor 1): located in, ISS

late endosome membrane (cellular component, GO:0031902)
- SLC11A1 (Natural resistance-associated macrophage protein 1): located in, ISS
- MAPKAP1: located in, ISS

lipid droplet (cellular component, GO:0005811)
- B0FJL8: located in, ISS
- Plin5: located in, ISS; colocalizes with, ISS

low-density lipoprotein particle (cellular component, GO:0034362)
- APOE: part of, ISS

lysosomal membrane (cellular component, GO:0005765)
- SLC17A5: located in, ISS
- SLC11A1: located in, ISS
- MAPKAP1: located in, ISS
- CD1D: located in, ISS
- ATP1A1: located in, ISS
- ATP1B1: located in, ISS
- ATP6V0C (V-type proton ATPase 16 kDa proteolipid subunit c): is active in, ISS

lysosome (cellular component, GO:0005764)
- IL1B: located in, ISS
- CLN5 (Bis(monoacylglycero)phosphate synthase CLN5): located in, ISS
- CTSL: located in, ISS
- CRYAB: located in, ISS
- HYAL2: located in, ISS
- MAPKAP1: is active in, ISS
- FTH1: located in, ISS
- CTSD (Cathepsin D): located in, ISS
- CXCR4: located in, ISS
- CD1D: located in, ISS
- IFNAR1: located in, ISS
- TLR9: located in, ISS
- CTSB: located in, ISS

mRNA cleavage and polyadenylation specificity factor complex (cellular component, GO:0005847)
- CSNK1A1: colocalizes with, ISS

melanosome (cellular component, GO:0042470)
- YWHAZ: located in, ISS
- YWHAB: located in, ISS
- ITGB1: located in, ISS
- ATP1A1: located in, ISS
- CTSB: located in, ISS

membrane (cellular component, GO:0016020)
- CFTR: located in, ISS
- PRKACA: located in, ISS
- CLN5: located in, ISS
- FSHR (Follicle-stimulating hormone receptor): located in, ISS
- DEFB1: located in, ISS
- TLR2: located in, ISS
- ITGB2 (Integrin beta-2): located in, ISS
- SCD: located in, ISS
- APP: located in, ISS
- SLC2A3 (Solute carrier family 2, facilitated glucose transporter member 3): located in, ISS
- ITGB1: located in, ISS
- ATP1A1: located in, ISS
- RHO (Rhodopsin): located in, EXP PMID:7278988; located in, EXP PMID:6466303; located in, ISS
- CIB1: located in, ISS
- REN: located in, ISS

membrane raft (cellular component, GO:0045121)
- PRNP: colocalizes with, ISS
- TLR2: located in, ISS
- HYAL2: located in, ISS
- VDAC1 (Non-selective voltage-gated ion channel VDAC1): located in, ISS
- ITGB2: located in, ISS
- CAV1: located in, ISS

microtubule (cellular component, GO:0005874)
- CRHBP: located in, ISS

microtubule cytoskeleton (cellular component, GO:0015630)
- GAPDH: located in, ISS

microtubule organizing center (cellular component, GO:0005815)
- pax2: located in, ISS

microvesicle (cellular component, GO:1990742)
- DEFB1: located in, ISS

microvillus (cellular component, GO:0005902)
- TGFB1: colocalizes with, ISS
- HYAL2: located in, ISS

mitochondrial inner membrane (cellular component, GO:0005743)
- COX6A1 (Cytochrome c oxidase subunit 6A1, mitochondrial): located in, ISS
- SLC25A38 (Mitochondrial glycine transporter): located in, ISS
- MT-CO2 (Cytochrome c oxidase subunit 2): located in, EXP PMID:27654913
- COX6A2 (Cytochrome c oxidase subunit 6A2, mitochondrial): located in, ISS
- CYP11A1 (Cholesterol side-chain cleavage enzyme, mitochondrial): located in, ISS
- COX7A2 (Cytochrome c oxidase subunit 7A2, mitochondrial): located in, ISS
- MT-ND2 (NADH-ubiquinone oxidoreductase chain 2): located in, ISS
- UCP1 (Mitochondrial brown fat uncoupling protein 1): located in, IDA PMID:26038550
- MT-ND3 (NADH-ubiquinone oxidoreductase chain 3): located in, ISS
- COX7A1 (Cytochrome c oxidase subunit 7A1, mitochondrial): located in, ISS
- COX8B (Cytochrome c oxidase subunit 8B, mitochondrial): located in, ISS
- CYP1A1: located in, ISS
- MT-CO1 (Cytochrome c oxidase subunit 1): located in, EXP PMID:27654913
- OTC (Ornithine transcarbamylase, mitochondrial): located in, ISS
- MT-ND5 (NADH-ubiquinone oxidoreductase chain 5): located in, ISS
- MT-ND4 (NADH-ubiquinone oxidoreductase chain 4): located in, ISS
- SFXN1 (Sideroflexin-1): located in, ISS
- MT-ND4L (NADH-ubiquinone oxidoreductase chain 4L): located in, ISS
- CYP11B1 (Cytochrome P450 11B1, mitochondrial): located in, ISS
- SDHD (Succinate dehydrogenase [ubiquinone] cytochrome b small subunit, mitochondrial): located in, ISS
- MT-CO3 (Cytochrome c oxidase subunit 3): located in, EXP PMID:27654913
- CLU: located in, ISS
- MT-CYB (Cytochrome b): located in, ISS
- MT-ND6 (NADH-ubiquinone oxidoreductase chain 6): located in, ISS

mitochondrial matrix (cellular component, GO:0005759)
- STAR (Steroidogenic acute regulatory protein, mitochondrial): located in, ISS
- TP53: located in, ISS
- FDX1 (Adrenodoxin): located in, ISS
- OTC: located in, ISS
- YWHAG: located in, ISS

mitochondrial membrane (cellular component, GO:0031966)
- SORD (Sorbitol dehydrogenase): located in, ISS
- CLU: located in, ISS

mitochondrial outer membrane (cellular component, GO:0005741)
- STAR: located in, ISS
- F7VJQ3 (Alternative prion protein): located in, ISS
- VDAC1: located in, ISS
- MAPKAP1: located in, ISS; is active in, ISS
- UBB (Polyubiquitin-B): located in, ISS
- MAOA (Amine oxidase [flavin-containing] A): located in, ISS

mitochondrion (cellular component, GO:0005739)
- TP53: located in, ISS
- Q9MZS6 (Bcl-2 homologous antagonist/killer): located in, ISS
- PRKACA: located in, ISS
- 6-16 (Putative 6-16 protein): located in, ISS
- Plin5: located in, ISS
- OTC: located in, ISS
- NR3C1: located in, ISS
- CLU: located in, ISS

motile cilium (cellular component, GO:0031514)
- SORD: located in, ISS

multivesicular body (cellular component, GO:0005771)
- CRHBP: located in, ISS

multivesicular body, internal vesicle (cellular component, GO:0097487)
- APOE: located in, ISS
